Disease: Childhood Oligoastrocytoma
Species: Homo sapiens
Database: DisGeNET, all sources
UMLS: C3899649
Class: Neoplastic Process

Score below 0.1, mostly text-mined (23):
IDH1, TP53, MGMT, MKI67, MIB1, ATRX, CACNA1F, DCX, EZH2, GFAP, HSPG2, IDH2, IGFBP2, CD99, PTEN, RAB27B, TERT, TIMP1, NES, CIC, MLH3, KAZALD1, LINC01194
